nifedipine pharmacodynamics pathway
Rattus norvegicus, Rat Genome Database Pathway Ontology annotations

The pathway of nifedipine-target interaction and of the biochemical or physiological responses to drug. The drug is a calcium channel blocker, particularly the L-type channel.  Genetic variations can cause differences in the response of the organism to the drug.

Identifier: PW:0001249
Parent terms: is a nifedipine drug pathway
Evidence codes: ISO sequence orthology

Genes annotated directly: ISO from SMPDB (59):
- Abcc8 (ATP binding cassette subfamily C member 8)
- Abcc9 (ATP binding cassette subfamily C member 9)
- Adrb1 (adrenoceptor beta 1)
- Agtr1a (angiotensin II receptor, type 1a)
- Atp1a1 (ATPase Na+/K+ transporting subunit alpha 1)
- Atp1a2 (ATPase Na+/K+ transporting subunit alpha 2)
- Atp1a3 (ATPase Na+/K+ transporting subunit alpha 3)
- Atp1a4 (ATPase Na+/K+ transporting subunit alpha 4)
- Atp1b1 (ATPase Na+/K+ transporting subunit beta 1)
- Atp1b2 (ATPase Na+/K+ transporting subunit beta 2)
- Atp1b3 (ATPase Na+/K+ transporting subunit beta 3)
- Atp1b4 (ATPase Na+/K+ transporting family member beta 4)
- Atp2a2 (ATPase sarcoplasmic/endoplasmic reticulum Ca2+ transporting 2)
- Cacna1c (calcium voltage-gated channel subunit alpha1 C)
- Cacna1g (calcium voltage-gated channel subunit alpha1 G)
- Cacna1h (calcium voltage-gated channel subunit alpha1 H)
- Cacna2d2 (calcium voltage-gated channel auxiliary subunit alpha2delta 2)
- Cacnb1 (calcium voltage-gated channel auxiliary subunit beta 1)
- Calm1 (calmodulin 1)
- Chrm2 (cholinergic receptor, muscarinic 2)
- Dlg1 (discs large MAGUK scaffold protein 1)
- Fxyd2 (FXYD domain-containing ion transport regulator 2)
- Hcn4 (hyperpolarization activated cyclic nucleotide-gated potassium channel 4)
- Itpr1 (inositol 1,4,5-trisphosphate receptor, type 1)
- Kcna5 (potassium voltage-gated channel subfamily A member 5)
- Kcnd3 (potassium voltage-gated channel subfamily D member 3)
- Kcne1 (potassium voltage-gated channel subfamily E regulatory subunit 1)
- Kcne2 (potassium voltage-gated channel subfamily E regulatory subunit 2)
- Kcnh2 (potassium voltage-gated channel subfamily H member 2)
- Kcnip2 (potassium voltage-gated channel interacting protein 2)
- Kcnj11 (potassium inwardly-rectifying channel, subfamily J, member 11)
- Kcnj2 (potassium inwardly-rectifying channel, subfamily J, member 2)
- Kcnj3 (potassium inwardly-rectifying channel, subfamily J, member 3)
- Kcnj4 (potassium inwardly-rectifying channel, subfamily J, member 4)
- Kcnj5 (potassium inwardly-rectifying channel, subfamily J, member 5)
- Kcnj8 (potassium inwardly-rectifying channel, subfamily J, member 8)
- Kcnk1 (potassium two pore domain channel subfamily K member 1)
- Kcnq1 (potassium voltage-gated channel subfamily Q member 1)
- Mylk (myosin light chain kinase)
- Plcb1 (phospholipase C beta 1)
- Pln (phospholamban)
- Prkaca (protein kinase cAMP-activated catalytic subunit alpha)
- Prkar1a (protein kinase cAMP-dependent type I regulatory subunit alpha)
- Ryr2 (ryanodine receptor 2)
- Scn5a (sodium voltage-gated channel alpha subunit 5)
- Slc8a1 (solute carrier family 8 member A1)
- Snta1 (syntrophin, alpha 1)
- Sntb1 (syntrophin, beta 1)
- Sntb2 (syntrophin, beta 2)
- Tnnc1 (troponin C1, slow skeletal and cardiac type)
- Tnnc2 (troponin C2, fast skeletal type)
- Tnni1 (troponin I1, slow skeletal type)
- Tnni2 (troponin I2, fast skeletal type)
- Tnni3 (troponin I3, cardiac type)
- Tnnt1 (troponin T1, slow skeletal type)
- Tnnt2 (troponin T2, cardiac type)
- Tnnt3 (troponin T3, fast skeletal type)
- Tpm1 (tropomyosin 1)
- Tpm2 (tropomyosin 2)
